negative regulation of cell cycle phase transition
Macaca mulatta, Gene Ontology annotations

Any process that stops, prevents or reduces the frequency, rate or extent of cell cycle phase transition.

Identifier: GO:1901988
Synonyms: down regulation of cell cycle phase transition; down regulation of cell cycle transition; down-regulation of cell cycle phase transition; down-regulation of cell cycle transition; downregulation of cell cycle phase transition; downregulation of cell cycle transition
Parent terms: is a negative regulation of cell cycle process; is a regulation of cell cycle phase transition
Regulates: negatively regulates cell cycle phase transition
Child terms with annotated genes: cell cycle checkpoint signaling (112); negative regulation of mitotic cell cycle phase transition (112); negative regulation of meiotic cell cycle phase transition (6); negative regulation of metaphase/anaphase transition of cell cycle (25); negative regulation of cell cycle G2/M phase transition (58); negative regulation of cell cycle G1/S phase transition (35)
Aspect: biological process
Evidence codes: IEA electronic annotation

Genes annotated directly (2):
- STT3A (STT3 oligosaccharyltransferase complex catalytic subunit A): involved in, IEA
- APBB2 (amyloid beta precursor protein binding family B member 2): involved in, IEA

Further genes annotated to more specific terms (155):
A0A1D5QZV0, ABRAXAS1, ACVR1, APC, ATF2, ATF5, ATM, ATR, ATRIP, AVEN, BABAM1, BABAM2, BLM, BRCA1, BRCC3, BRD7, BRSK1, BUB1, BUB1B, BUB3, CCND1, CDC14B, CDC5L, CDC73, CDK1,
CDK2AP2, CDK5RAP3, CDKN1A, CDKN1B, CDKN1C, CDKN2D, CDT1, CHEK2, CHFR, CHMP4C, CLOCK, CLSPN, CRLF3, DACT1, DCUN1D3, DLG1, DONSON, DOT1L, DTL, DTX3L, E2F1, E2F7, EIF2AK4, EME1, EME2,
ERCC6, ETAA1, FBXO31, FBXO5, FHL1, FOXN3, FZR1, GPNMB, GPR132, GTPBP4, H2AX, HASPIN, HEXIM2, HINFP, HORMAD1, HORMAD2, HUS1, IER3, IK, INHBA, INIP, INTS3, INTS7, KANK2, KLF4,
KNTC1, LOC709988, LOC716070, LYN, MACROH2A1, MAD1L1, MAD2L1, MAP3K20, MBTPS1, MDC1, MIIP, MOS, MRE11, MRNIP, MUS81, NABP1, NABP2, NAE1, NBN, NOP53, PARP9, PDIK1L, PKMYT1, PLK1, PLK3,
PRKDC, PRPF19, RAD1, RAD17, RAD21, RAD9A, RAD9B, RB1, RBL1, RBL2, RFWD3, RGCC, RHNO1, RINT1, RPA2, RPP21, RPS27L, SDE2, SETMAR, SLC25A16, SOX7, SPDL1, STK35, STK38, SUSD2,
TAOK1, TAOK2, TAOK3, TEX14, TFDP3, TICRR, TIMELESS, TIPIN, TOPBP1, TP53, TP53BP1, TPR, TRIP13, TSNAX, TTK, UFL1, UIMC1, USP28, USP44, WAC, WEE1, ZFP36L1, ZFP36L2, ZFYVE19, ZNF207,
ZNF655, ZNF830, ZW10, ZWILCH, ZWINT
